Organism: Homo sapiens
Source: TransmiR v3, ChIP-seq

Level 1: binding at a predicted promoter (171):
hsa-mir-3691, hsa-mir-3191, hsa-mir-6752, hsa-mir-421, hsa-mir-568, hsa-mir-5188, hsa-mir-141, hsa-mir-4751, hsa-mir-12136, hsa-mir-603, hsa-mir-4691, hsa-mir-4669, hsa-mir-200c, hsa-mir-6862-2, hsa-mir-3150a, hsa-mir-8085, hsa-mir-4742, hsa-mir-761, hsa-mir-5585, hsa-mir-3926-2, hsa-mir-3678, hsa-mir-4804, hsa-mir-335, hsa-mir-6786, hsa-mir-12119,
hsa-mir-28, hsa-mir-151a, hsa-mir-10396a, hsa-mir-3688-2, hsa-mir-582, hsa-mir-1227, hsa-mir-3190, hsa-mir-132, hsa-mir-4754, hsa-mir-6775, hsa-mir-4451, hsa-mir-4667, hsa-mir-4733, hsa-mir-3605, hsa-mir-640, hsa-mir-1243, hsa-mir-8075, hsa-mir-5684, hsa-mir-4530, hsa-mir-4710, hsa-mir-1843, hsa-mir-497, hsa-mir-103a-1, hsa-mir-4795, hsa-mir-3661,
hsa-mir-4677, hsa-mir-4491, hsa-mir-3188, hsa-mir-5186, hsa-mir-6090, hsa-mir-4521, hsa-mir-7845, hsa-mir-555, hsa-mir-1225, hsa-mir-23b, hsa-mir-6771, hsa-mir-8072, hsa-mir-4664, hsa-mir-7151, hsa-mir-149, hsa-mir-10526, hsa-mir-1226, hsa-mir-658, hsa-mir-1249, hsa-mir-212, hsa-mir-8082, hsa-mir-6832, hsa-mir-4293, hsa-mir-3128, hsa-mir-3679,
hsa-mir-4439, hsa-mir-5194, hsa-mir-4676, hsa-mir-12122, hsa-mir-4730, hsa-mir-33b, hsa-mir-3650, hsa-mir-4638, hsa-mir-3614, hsa-mir-3178, hsa-mir-6889, hsa-mir-4310, hsa-mir-6738, hsa-let-7c, hsa-mir-10a, hsa-mir-374b, hsa-mir-1303, hsa-mir-4728, hsa-mir-3124, hsa-mir-7113, hsa-mir-6728, hsa-mir-4470, hsa-mir-4761, hsa-mir-639, hsa-mir-10395,
hsa-mir-3613, hsa-mir-6773, hsa-mir-6789, hsa-mir-5787, hsa-mir-16-1, hsa-mir-671, hsa-mir-374a, hsa-mir-4479, hsa-mir-6721, hsa-mir-3133, hsa-mir-9898, hsa-mir-6081, hsa-mir-4757, hsa-mir-8076, hsa-mir-4746, hsa-mir-6510, hsa-mir-4796, hsa-mir-7-3, hsa-mir-125b-2, hsa-mir-99a, hsa-mir-15a, hsa-mir-12118, hsa-mir-7849, hsa-mir-4784, hsa-mir-548s,
hsa-mir-3648-2, hsa-mir-339, hsa-mir-125b-1, hsa-mir-3183, hsa-mir-6886, hsa-mir-6859-2, hsa-mir-6777, hsa-mir-613, hsa-mir-4767, hsa-mir-1972-2, hsa-mir-27b, hsa-mir-4665, hsa-mir-32, hsa-mir-195, hsa-mir-24-1, hsa-mir-874, hsa-mir-5088, hsa-mir-612, hsa-mir-6129, hsa-mir-6746, hsa-mir-615, hsa-mir-4793, hsa-mir-4659a, hsa-mir-6529, hsa-mir-6515,
hsa-mir-6883, hsa-mir-3660, hsa-mir-6782, hsa-mir-1237, hsa-mir-5004, hsa-mir-4640, hsa-mir-3180-5, hsa-mir-10394, hsa-mir-3680-2, hsa-mir-629, hsa-mir-1296, hsa-mir-6796, hsa-mir-4672, hsa-mir-548aq, hsa-mir-22, hsa-mir-545, hsa-mir-1972-1, hsa-mir-7157, hsa-mir-4745, hsa-mir-10522, hsa-mir-7850

Level 2: binding at a promoter supported by high-throughput data (159):
hsa-mir-8055 hsa-mir-1343 hsa-mir-4517 hsa-mir-4489 hsa-mir-8077 hsa-mir-647 hsa-mir-579 hsa-mir-6801 hsa-mir-4655 hsa-mir-6759 hsa-mir-6831 hsa-mir-100 hsa-let-7g hsa-mir-548u hsa-mir-16-2 hsa-mir-1233-2 hsa-mir-6866 hsa-mir-637 hsa-mir-3912 hsa-mir-6852 hsa-mir-1233-1 hsa-mir-4458 hsa-mir-598 hsa-mir-661 hsa-mir-4651
hsa-mir-6847 hsa-mir-7111 hsa-mir-378j hsa-mir-4434 hsa-mir-6800 hsa-mir-6802 hsa-mir-6875 hsa-mir-937 hsa-mir-5010 hsa-mir-6833 hsa-mir-3136 hsa-mir-1236 hsa-mir-3192 hsa-mir-659 hsa-mir-583 hsa-mir-3610 hsa-mir-6892 hsa-mir-4642 hsa-mir-3199-2 hsa-mir-4461 hsa-mir-6511b-1 hsa-mir-320b-2 hsa-mir-5187 hsa-mir-614 hsa-mir-2278
hsa-mir-6853 hsa-mir-4485 hsa-mir-769 hsa-mir-6895 hsa-mir-2355 hsa-mir-6516 hsa-mir-499a hsa-mir-4534 hsa-mir-6776 hsa-mir-4263 hsa-mir-6870 hsa-mir-3165 hsa-mir-3153 hsa-mir-641 hsa-mir-5047 hsa-mir-4258 hsa-mir-1909 hsa-mir-15b hsa-mir-4295 hsa-mir-188 hsa-mir-6804 hsa-mir-4435-2 hsa-mir-7114 hsa-mir-4523 hsa-mir-6840
hsa-mir-625 hsa-mir-6766 hsa-mir-4473 hsa-mir-6817 hsa-mir-644a hsa-mir-4750 hsa-mir-3122 hsa-mir-5695 hsa-mir-6843 hsa-mir-1914 hsa-mir-6826 hsa-mir-6780b hsa-mir-624 hsa-mir-4657 hsa-mir-500b hsa-mir-3657 hsa-mir-593 hsa-mir-548at hsa-mir-3064 hsa-mir-502 hsa-mir-4738 hsa-mir-580 hsa-mir-548o-2 hsa-mir-3130-2 hsa-mir-6747
hsa-mir-1277 hsa-mir-6727 hsa-mir-6748 hsa-mir-5089 hsa-mir-4690 hsa-mir-553 hsa-mir-6812 hsa-mir-5001 hsa-mir-664b hsa-mir-6894 hsa-mir-3656 hsa-mir-3942 hsa-mir-21 hsa-mir-500a hsa-mir-1254-1 hsa-let-7a-2 hsa-mir-6803 hsa-mir-186 hsa-mir-6885 hsa-mir-6772 hsa-mir-3198-2 hsa-mir-6755 hsa-mir-501 hsa-mir-616 hsa-mir-1281
hsa-mir-1289-1 hsa-mir-877 hsa-mir-6848 hsa-mir-6783 hsa-mir-95 hsa-mir-6749 hsa-mir-4435-1 hsa-mir-532 hsa-mir-4496 hsa-mir-1278 hsa-mir-611 hsa-mir-3164 hsa-mir-4680 hsa-mir-558 hsa-mir-4727 hsa-mir-7110 hsa-mir-1288 hsa-mir-6823 hsa-mir-4753 hsa-mir-6790 hsa-mir-660 hsa-mir-3909 hsa-mir-4721 hsa-mir-4474 hsa-mir-3662
hsa-mir-6820 hsa-mir-6868 hsa-mir-636 hsa-mir-1181 hsa-mir-6807 hsa-mir-362 hsa-mir-1180 hsa-mir-6750 hsa-mir-6850

Transcription factor: NFE2L2 (NFE2 like bZIP transcription factor 2)
